# CUGCCCC

Organism: Homo sapiens
Source: miEAA, miRBase Seed family mature

microRNAs (1):
- hsa-miR-1913
